# cellular response to cisplatin

Organism: Gallus gallus
Source: Gene Ontology annotations
Aspect: biological process
Evidence codes: IEA electronic annotation

Any process that results in a change in state or activity of a cell (in terms of movement, secretion, enzyme production, gene expression, etc.) as a result of a cisplatin stimulus.

Genes annotated directly (2):
- DDX11 (DEAD/H-box helicase 11): involved in, IEA
- TIMELESS (timeless circadian clock): involved in, IEA

Identifier: GO:0072719
Parent terms: is a cellular response to chemical stimulus; is a response to cisplatin
